Set: vaccines
Species: Homo sapiens
Database: Harmonizome dataset GeneRIF Biological Term Annotations
Set type: biological term
Association: gene-biological term associations from literature-supported statements describing functions of genes
Measurement: association by literature curation

Genes (32):
ABL1, AKT1, ANTXR1, BCR, CCDC54, CCL18, CD24, CD40, CD44, CD74, CD80, CLEC9A, CTLA4, CXCL8, EPCAM, FLT1, FOLH1, GHRL, HLA-A, HSPA1A, IGK, IL4, MLANA, NFKB1, PASD1,
PYCARD, SEMG1, TLR2, TLR3, TLR4, TRD, TRG
